# Developmental delay-overweight-facial dysmorphism-behavioral abnormalities syndrome

Organism: Homo sapiens
Source: Orphanet rare diseases and associated genes

A rare overgrowth/obesity syndrome characterized by mild developmental delay (notably speech delay), behaviour abnormalities (including autistic or attention deficit hyperactivity disorder features, hypersociability/ overfriendliness), overweight/obesity and mild dysmorphic features (including deep set eyes, broad bulbous nasal tip, large everted ears and thin upper lip). Other clinical features include variable and mild intellectual diability when present, broad short hands and feet.

Associated genes (1):
- SRRM2 (serine/arginine repetitive matrix 2): disease-causing germline mutation(s), PMID:35567594 PMID:37212523 PMID:37272925

Identifier: ORPHA:652487
Parent terms: is a Syndromic obesity; is a Rare syndromic intellectual disability without multiple congenital anomalies/dysmorphic syndrome
